Organism: Xenopus laevis
Source: Gene Ontology annotations
Aspect: biological process
Evidence codes: IEA electronic annotation; ISS sequence or structural similarity

Genes annotated directly (1):
- ppp1r3c.S (protein phosphatase 1, regulatory (inhibitor) subunit 3C gene 1S homeolog): acts upstream of or within, ISS

Genes annotated directly: acts upstream of or within, IEA (11):
agl.S epm2a.L gbe1.L gbe1.S gyg1.L gyg1.S gyg2.L gys1.L ppp1r3c.L ugp2.L ugp2.S

GO term: glycogen biosynthetic process
The chemical reactions and pathways resulting in the formation of glycogen, a polydisperse, highly branched glucan composed of chains of D-glucose residues.
Identifier: GO:0005978
Synonyms: glycogen anabolism; glycogen biosynthesis; glycogen formation; glycogen synthesis
Parent terms: is a glycogen metabolic process; is a glucan biosynthetic process
